leishmaniasis
Homo sapiens, Rat Genome Database disease ontology annotations

A parasitic protozoa infectious disease that involves infection caused by protozoan parasite of the genus Leishmania, which is transmitted by the bite of sand fly (subfamily Phlebotominae).

Identifier: DOID:9065
Synonyms: leishmaniases
Parent terms: is a parasitic protozoa infectious disease; is a Euglenozoa Infections; is a Parasitic Skin Diseases
Child terms with annotated genes: cutaneous leishmaniasis (31); visceral leishmaniasis (36)
Evidence codes: EXP inferred from experiment; IEP expression pattern; ISO sequence orthology

Genes annotated directly (25):
- AGER (advanced glycosylation end-product specific receptor): ISO PMID:25014011
- TNF (tumor necrosis factor): EXP from CTD PMID:16540374
- BTK (Bruton tyrosine kinase): susceptibility, ISO PMID:28783468
- DUSP6 (dual specificity phosphatase 6): treatment, ISO PMID:21471446
- IL27 (interleukin 27): exacerbates, ISO PMID:25466588
- TNFRSF18 (TNF receptor superfamily member 18): EXP from CTD PMID:20139272
- TREM1 (triggering receptor expressed on myeloid cells 1): severity, ISO PMID:24453980
- DUSP1 (dual specificity phosphatase 1): treatment, ISO PMID:21471446
- ITGB2 (integrin subunit beta 2): ameliorates, ISO PMID:14502280
- ARG1 (arginase 1): EXP from CTD PMID:21232540
- MCL1 (MCL1 apoptosis regulator, BCL2 family member): EXP from CTD PMID:26670606
- VDR (vitamin D receptor): ISO PMID:17551101
- CRP (C-reactive protein): EXP from CTD PMID:17218153
- CCR2 (C-C motif chemokine receptor 2): ISO PMID:10899907
- IL6 (interleukin 6): EXP from CTD PMID:16540374
- SLC6A4 (solute carrier family 6 member 4): IEP PMID:23989888
- TNFSF4 (TNF superfamily member 4): EXP from CTD PMID:10637281
- IL21 (interleukin 21): exacerbates, ISO PMID:22429963
- IL10 (interleukin 10): EXP from CTD PMID:16540374
- C3 (complement C3): ISO PMID:15378355
- IL2 (interleukin 2): ISO PMID:6224858
- IL4 (interleukin 4): IEP PMID:2145107 | treatment, ISO PMID:2521244
- IFNG (interferon gamma): EXP from CTD PMID:16540374; IEP PMID:2145107
- CCR5 (C-C motif chemokine receptor 5): IEP PMID:17457607 | disease progression, ISO PMID:10553079
- IL18 (interleukin 18): EXP from CTD PMID:16879623 | treatment, ISO PMID:10768930

Further genes annotated to more specific terms (42):
- AICDA (activation induced cytidine deaminase)
- CAT (catalase)
- CCL2 (C-C motif chemokine ligand 2)
- CCL4 (C-C motif chemokine ligand 4)
- CCR1 (C-C motif chemokine receptor 1)
- CCR3 (C-C motif chemokine receptor 3)
- CD163 (CD163 molecule)
- CD274 (CD274 molecule)
- CD40 (CD40 molecule)
- CD40LG (CD40 ligand)
- COL1A1 (collagen type I alpha 1 chain)
- CSF2 (colony stimulating factor 2)
- CXCL10 (C-X-C motif chemokine ligand 10)
- CXCL8 (C-X-C motif chemokine ligand 8)
- FOXP3 (forkhead box P3)
- HLA-DQA1 (major histocompatibility complex, class II, DQ alpha 1)
- HLA-DRB1 (major histocompatibility complex, class II, DR beta 1)
- HMOX1 (heme oxygenase 1)
- IL10RA (interleukin 10 receptor subunit alpha)
- IL13 (interleukin 13)
- IL17A (interleukin 17A)
- IL1B (interleukin 1 beta)
- IL23A (interleukin 23 subunit alpha)
- IL2RB (interleukin 2 receptor subunit beta)
- IL32 (interleukin 32)
- IRF5 (interferon regulatory factor 5)
- KLRK1 (killer cell lectin like receptor K1)
- LTA (lymphotoxin alpha)
- LTB (lymphotoxin beta)
- MBL2 (mannose binding lectin 2)
- MIR155 (microRNA 155)
- MIR21 (microRNA 21)
- MMP2 (matrix metallopeptidase 2)
- NFE2L2 (NFE2 like bZIP transcription factor 2)
- PDCD1LG2 (programmed cell death 1 ligand 2)
- PIK3CD (phosphatidylinositol-4,5-bisphosphate 3-kinase catalytic subunit delta)
- SLC11A1 (solute carrier family 11 member 1)
- SOD1 (superoxide dismutase 1)
- STAT4 (signal transducer and activator of transcription 4)
- TLR2 (toll like receptor 2)
- TLR4 (toll like receptor 4)
- TLR9 (toll like receptor 9)
